# Axillary freckling

Organism: Homo sapiens
Source: Human Phenotype Ontology gene annotations

The presence in the axillary region (armpit) of an increased number of freckles, small circular spots on the skin that are darker than the surrounding skin because of deposits of melanin.

Genes with this phenotype in their diseases (4):
- MLH1 (mutL homolog 1): mismatch repair cancer syndrome 1 (OMIM:276300, 3/18)
- MSH6 (mutS homolog 6): mismatch repair cancer syndrome 3 (OMIM:619097, 2/2)
- NF1 (neurofibromin 1): neurofibromatosis-Noonan syndrome (OMIM:601321, 16/22); neurofibromatosis type 1 (OMIM:162200, 435/546); Watson syndrome (OMIM:193520, 1/3); 1 more
- SPRED1 (sprouty related EVH1 domain containing 1): Legius syndrome (OMIM:611431, 10/18); Legius syndrome (ORPHA:137605, frequent)

Genes in whose patients this phenotype was looked for and not seen (1):
- NF2 (NF2, moesin-ezrin-radixin like (MERLIN) tumor suppressor): NF2-related schwannomatosis (OMIM:101000, 0/100)

Identifier: HP:0000997
Parent terms: is a Freckling
